# MP_ABNORMAL_TRANSITIONAL_STAGE_T1_B_CELL_MORPHOLOGY

Organism: Mus musculus
Source: MSigDB 2026.2.Mm, Mammalian Phenotype Ontology

any structural anomaly of a type of transitional stage B cell that migrates from the bone marrow into the peripheral circulation, and finally to the spleen; this cell type has the phenotype surface IgM-positive, surface IgD-negative, CD21-negative, CD23-negative, and CD62L-negative

Members (23):
Adgrg3, Akap13, Arhgap17, Arid3a, Atp11c, Bcl3, Card11, Cd22, Cd79a, Cttnbp2, Duoxa2, Eps15, Hax1, Kdelr1, Map3k14, Mtor, Pepd, Pik3cd, Ppic, Ptpn22, Son, Spns2, Syk

Exact source: MP:0009919
